Gene set: 18450603-Table3S
Species: Homo sapiens
Database: Harmonizome dataset GeneSigDB Published Gene Signatures
Study: PMID:18450603
Link: http://genesigdb.org/genesigdb/signaturedetail.jsp?signatureId=18450603-Table3S
Set type: PubMedID
Association: gene-PubMedID associations by PubMedID of publication reporting gene signature
Measurement: association by data aggregation

Genes (529):
UBXN2A UBXN11 HAVCR2 RAPH1 OSTM1 RHOQP2 BST1 C1orf162 GRN GRINA GMIP WARS1 ARHGAP45 BCKDK MAN2B1 RAB31 NDFIP1 TMEM38B CTBP2 DGAT1 SLC11A1 CD52 AP1S2 PRRG4 GPNMB
OSCAR NUP62 HTATIP2 PRKAR1A WDR48 IKBIP VEGFA PSTPIP1 ARL11 CSTB TNNI2 ACTN1 KIF20A SMAD5 PNKD RXRA TFB2M ANTXR2 ANXA2P2 TNFAIP2 FCAR IFI30 GGTLC1 MEF2C SNX2
TPK1 IGHM RGS19 LGALS1 TCF3 ERP44 PGAM4 HEXB TMEM71 NMT1 CYBC1 ARPC5 EHBP1L1 SEL1L3 C3AR1 NOD2 LIN37 CAMTA2 SERPINB1 IKZF2 SEC23B RIN2 CACNA2D3 SVIL PTPRJ
NUP214 ATG16L2 TRIM38 CTBS GNS CPNE3 CLMN MCTP2 BID ANKRD50 PLA2G4A CTSB RNH1 CLIP4 CD302 FCGR1A CD86 NSF ARHGAP30 CYSTM1 VCAN EXOC1 UNC119 TLR2 LTA4H
GPAT3 TLR4 QKI ATXN7 IP6K2 LST1 GM2A SYNRG FNDC3B UBE2R2 LYST CLU AGFG1 SGPL1 LILRA5 KDELR2 VSIR EAF2 NADK SRGAP2 ARHGAP25 TXNRD1 JAML PPFIBP2 LILRB4
TMEM107 RAB7A EMB NCF2 ERVW-1 TBC1D2 CLEC7A CCL18 INPP1 SLC16A3 VMP1 ACSS2 PRKAG2 GAS2L3 DNAJC5 PEA15 HSPA1A EVI2B ATG7 TMEM170B CD93 ALS2 HPCAL1 GGA2 TAGAP
BCL2A1 CD53 BTBD19 ANXA2P3 TREM1 ASB8 PLEK PEX11G HSBP1 RNF115 ARHGAP9 CPNE8 LFNG CSTA TMBIM6 PLCG2 GLIPR1 PYGL RNF13 ALDH3B1 RNF149 DNAAF9 MITD1 CASP1 PYCARD
HACD1 SVOPL CARD8 PAK1 GYS1 MVP MBD2 FLI1 MFSD1 ALCAM TCN2 ATM H2AZ2 PAIP1 HCLS1 ABTB3 BRI3 ITGB1BP1 CENPV RNF145 GTF2IRD2B IQGAP1 ANXA1 NOTCH2 PCA3
CYB561D1 LTBR NAGA MSANTD3 TYROBP DLC1 LACTB CSF1R TES HMGB1 METTL23 STAB1 ACER3 P2RX5 NDFIP2 MSR1 QPCT ITGB2 STK10 CYBB NLRC4 TCF7L2 TCF4 MICU1 CPPED1
ABCC5 SPG21 NETO2 ASPH EIF3F SNX8 RPS6KA1 SARS1 VASH2 TUT7 TREX1 CAPN2 ERO1A ILK EFHD2 TBC1D1 SLC43A3 RHOQ TNFRSF1A TMEM154 VAV1 M6PR DUSP6 MIR568 ELF2
SLC31A1 LILRA6 IFFO1 DNAAF4 APBB1IP GLA CREBL2 LILRB2 PDIK1L CSF3R CRTAP RHBDF2 SMAD2 LACC1 MNDA EVI2A THSD1 TBXAS1 HEBP2 NDUFB5 ACTR3 ADAMTSL4 HSPB1 CRACD CFD
NFKB2 PDCD6IP SUCLG2 CD300A CMTM7 MGAT1 CCDC142 TPP1 EPB41L2 CHCHD10 ASAH1 SMCO4 SH2D3C CFP DMXL2 ST20 EPB41L3 HCK PRKCD LNPK TNIP1 TIMP2 SLC35D1 CHKB PSTK
MMD CTSH RNF135 ANXA2 SLC2A5 MS4A7 AZU1 PLSCR1 ANO6 USF3 CBL SLC14A1 MARCHF1 CRTAM GNPDA1 CD300C SLC25A24 IL10RB SLC25A43 DNTTIP1 SNX10 TRIB1 UBE2I HNRNPD SLC26A11
IL1B EMID1 ATP6V1B2 ICAM2 ARRB2 PRAM1 TCIRG1 SLC16A5 ARRDC3 AK2 IGF2R CTSLP8 NAGK IFNGR2 ETNK1 TSPAN13 CLEC2D LILRA3 NEAT1 ATG3 PHACTR1 RER1 HNMT LILRA2 SEMA4A
SIRPA SOX4 SIK3 NPL RALGDS RTCA BORCS8 MED17 NDUFB1 HIP1R DRAM2 CSF2RA FLOT1 PSEN1 CD300LF CTNNA1 RASSF3 ARHGAP27 TNFSF13 FBP1 IER3 RIPOR1 TMEM205 LAIR1 SRGN
TBL2 FGR PPA1 LPCAT1 NABP1 CTSS ADAM8 RHOBTB3 FGD4 NDUFAF6 PDZD8 TNFSF8 PRCP OSBPL11 ANKRD27 ORMDL2 ATP6V1C1 TADA1 BLVRA CAST FCN1 ETFDH ZYX SCARF1 ZSCAN9
FNIP2 TANK RAB34 TMEM167A ZNF875 TLR8 STX12 ARAP1 DECR1 PHF21A MS4A6A ACSL5 DUSP3 TFEC PARVG INO80C USP19 CYTH4 IL6R SNX4 CACNA2D4 DDX6 EMILIN2 ARL4C PRR13
MKNK1 NAMPT UBE3C TOP1MT MAST3 CST3 TSPO ST8SIA4 NUMB AP1AR ELK3 INTS6 GPLD1 ZBED11 VDR ITGAX SLC12A7 SSR3 KCNE3 IRAK3 ZNF256 S100A11P1 SAR1B PKM ATG14
KDM6B NEK6 ZNF639 PDRG1 CRYGD LSM6 GBA1 CPVL PDXK OSTF1 SLC6A6 CPD PECAM1 SLC2A6 SLC25A38 NPTN PADI4 HCAR3 TUBB6 ATP6V0E1 ZNF704 NPC2 STX4 PILRA DTNBP1
TYMP SYNGR2 ATP5PD RAB29 S100A11 FCER1G ARLN GSAP NUP210 TPCN2 EIF2S2 PLAUR PIK3AP1 PGM2L1 IGSF6 CENPU CTSD PCMT1 FERMT3 POLD4 CIAO2A TNS3 GPSM3 MFSD2A TRIQK
ABR AKNA BRAP ADAM10 STAT6 GK SLC43A2 SERPINA1 GLMP SLC38A6 KLF4 GPR137B FUOM PRDX3 CD58 TMEM69 UBXN2B SLC15A3 TIA1 AGTRAP TNFSF13B BASP1 GCH1 P2RX7 IDH2
SAT2 ABHD2 ST3GAL3 HIP1
